Organism: Homo sapiens
Source: miEAA, HMDD precursor

microRNAs (17):
hsa-mir-4324, hsa-mir-29c, hsa-mir-663a, hsa-mir-100, hsa-mir-192, hsa-mir-518b, hsa-mir-630, hsa-mir-27a, hsa-mir-372, hsa-mir-21, hsa-mir-34b, hsa-mir-331, hsa-mir-145, hsa-mir-99a, hsa-mir-33b, hsa-mir-7705, hsa-mir-30a

microRNA set: Carcinoma, Urothelial
